# Bardet-Biedl syndrome 3

Organism: Homo sapiens
Source: Alliance of Genome Resources disease annotations
Evidence codes: IAGP association of genotype and phenotype; IEA electronic annotation

A Bardet-Biedl syndrome that has material basis in homozygous mutation in the ARL6 gene on chromosome 3q11.

Associated genes (1):
- ARL6 (ARF like GTPase 6): implicated, IAGP | implicated via orthology, IEA based on Arl6 (Mmu)

Identifier: DOID:0110125
Synonyms: BBS3
Parent terms: is a Bardet-Biedl syndrome
